immunodeficiency 62
Rattus norvegicus, Rat Genome Database disease ontology annotations

A B cell deficiency characterized by onset late in the first decade of life of recurrent upper and lower respiratory infections, impaired antibody response to vaccination, low levels of circulating memory B cells, and almost undetectable antibodies that has material basis in homozygous or compound heterozygous mutation in the ARHGEF1 gene on chromosome 19q13.2.

Identifier: DOID:0111991
Synonyms: ARHGEF1-RELATED CONDITION; IMD62
Parent terms: is a autosomal recessive disease; is a B cell deficiency
Evidence codes: ISO sequence orthology

Genes annotated directly (2):
- Arhgef1 (Rho guanine nucleotide exchange factor 1): ISO from OMIM; ISO from ClinVar PMID:25741868
- Fanci (FA complementation group I): ISO from ClinVar PMID:25741868
